Pathway: Zellweger Syndrome
Species: Mus musculus
Database: PathWhiz, Enrichment Map gene sets
Identifier: PW000195
Note: members projected from human orthologs

Genes (17):
Acox2, Akr1c6, Akr1d1, Amacr, Baat, Ch25h, Cyp27a1, Cyp39a1, Cyp46a1, Cyp7a1, Cyp7b1, Cyp8b1, Hsd17b4, Hsd3b7, Lipa, Scp2, Slc27a5
